Pathway: Urea cycle and metabolism of arginine, proline, glutamate, aspartate and asparagine
Species: Homo sapiens
Database: EHMN, ConsensusPathDB

Genes (105):
- P4HA1 (prolyl 4-hydroxylase subunit alpha 1)
- SLC1A5 (solute carrier family 1 member 5)
- GCLC (glutamate-cysteine ligase catalytic subunit)
- DARS2 (aspartyl-tRNA synthetase 2, mitochondrial)
- SLC38A5 (solute carrier family 38 member 5)
- SLC6A12 (solute carrier family 6 member 12)
- AOC3 (amine oxidase copper containing 3)
- P4HB (prolyl 4-hydroxylase subunit beta)
- NUP35 (nucleoporin 35)
- SLC36A1 (solute carrier family 36 member 1)
- DDO (D-aspartate oxidase)
- ACY3 (aminoacylase 3)
- AKT1S1 (AKT1 substrate 1)
- ALDH2 (aldehyde dehydrogenase 2 family member)
- OTC (ornithine transcarbamylase)
- NUP37 (nucleoporin 37)
- ALDH4A1 (aldehyde dehydrogenase 4 family member A1)
- MAOB (monoamine oxidase B)
- SLC38A2 (solute carrier family 38 member 2)
- NUP54 (nucleoporin 54)
- P4HA2 (prolyl 4-hydroxylase subunit alpha 2)
- NUP133 (nucleoporin 133)
- NUP210L (nucleoporin 210 like)
- NUP98 (nucleoporin 98 and 96 precursor)
- ALDH1B1 (aldehyde dehydrogenase 1 family member B1)
- GATM (glycine amidinotransferase)
- GSR (glutathione-disulfide reductase)
- GOT2 (glutamic-oxaloacetic transaminase 2)
- NUP155 (nucleoporin 155)
- GLS (glutaminase)
- SLC25A2 (solute carrier family 25 member 2)
- MAOA (monoamine oxidase A)
- MGST1 (microsomal glutathione S-transferase 1)
- ALDH7A1 (aldehyde dehydrogenase 7 family member A1)
- NAGS (N-acetylglutamate synthase)
- NUP188 (nucleoporin 188)
- IL4I1 (interleukin 4 induced 1)
- NARS2 (asparaginyl-tRNA synthetase 2, mitochondrial)
- NUP93 (nucleoporin 93)
- ALDH3A2 (aldehyde dehydrogenase 3 family member A2)
- NUP85 (nucleoporin 85)
- NUP50 (nucleoporin 50)
- NOS3 (nitric oxide synthase 3)
- GLS2 (glutaminase 2)
- PRODH (proline dehydrogenase 1)
- SLC25A20 (solute carrier family 25 member 20)
- GSTZ1 (glutathione S-transferase zeta 1)
- ALDH3A1 (aldehyde dehydrogenase 3 family member A1)
- CRAT (carnitine O-acetyltransferase)
- NUP107 (nucleoporin 107)
- NUP42 (nucleoporin 42)
- NUP205 (nucleoporin 205)
- SLC25A10 (solute carrier family 25 member 10)
- SLC6A7 (solute carrier family 6 member 7)
- OAT (ornithine aminotransferase)
- MGST2 (microsomal glutathione S-transferase 2)
- ODC1 (ornithine decarboxylase 1)
- ALDH5A1 (aldehyde dehydrogenase 5 family member A1)
- ANPEP (alanyl aminopeptidase, membrane)
- GLUD1P5 (glutamate dehydrogenase 1 pseudogene 5)
- PAOX (polyamine oxidase)
- P4HA3 (prolyl 4-hydroxylase subunit alpha 3)
- GPX1 (glutathione peroxidase 1)
- SLC38A1 (solute carrier family 38 member 1)
- ACY1 (aminoacylase 1)
- NUP88 (nucleoporin 88)
- ABAT (4-aminobutyrate aminotransferase)
- GLUL (glutamate-ammonia ligase)
- AOC1 (amine oxidase copper containing 1)
- PYCR1 (pyrroline-5-carboxylate reductase 1)
- RANBP2 (RAN binding protein 2)
- GLUD1 (glutamate dehydrogenase 1)
- NUP62 (nucleoporin 62)
- GCLM (glutamate-cysteine ligase modifier subunit)
- SFXN3 (sideroflexin 3)
- GAD2 (glutamate decarboxylase 2)
- SLC38A3 (solute carrier family 38 member 3)
- NUP214 (nucleoporin 214)
- EARS2 (glutamyl-tRNA synthetase 2, mitochondrial)
- SLC25A15 (solute carrier family 25 member 15)
- AGA (aspartylglucosaminidase)
- DAO (D-amino acid oxidase)
- GPX4 (glutathione peroxidase 4)
- ALDH9A1 (aldehyde dehydrogenase 9 family member A1)
- SLC32A1 (solute carrier family 32 member 1)
- SLC6A13 (solute carrier family 6 member 13)
- SLC6A1 (solute carrier family 6 member 1)
- MGST3 (microsomal glutathione S-transferase 3)
- NUP43 (nucleoporin 43)
- GLUD2 (glutamate dehydrogenase 2)
- SLC38A4 (solute carrier family 38 member 4)
- GSTK1 (glutathione S-transferase kappa 1)
- RARS2 (arginyl-tRNA synthetase 2, mitochondrial)
- NUP62CL (nucleoporin 62 C-terminal like)
- PARS2 (prolyl-tRNA synthetase 2, mitochondrial)
- AGMAT (agmatinase (putative))
- NUP210 (nucleoporin 210)
- NUP153 (nucleoporin 153)
- SLC6A14 (solute carrier family 6 member 14)
- CPS1 (carbamoyl-phosphate synthase 1)
- ALDH18A1 (aldehyde dehydrogenase 18 family member A1)
- L2HGDH (L-2-hydroxyglutarate dehydrogenase)
- SLC6A11 (solute carrier family 6 member 11)
- NUP58 (nucleoporin 58)
- NUP160 (nucleoporin 160)
